IGKV2-30 (Homo sapiens): relations recorded in curated interaction databases

IGKV2-30 interacts with ACE2 (BioGRID) [PMID 36057605]; EIF3F (BioGRID) [PMID 31527668]; FANCD2 (BioGRID) [PMID 31180492]; HEXIM1 (BioGRID) [PMID 29845934]; LARP7 (BioGRID) [PMID 29845934]; MEPCE (BioGRID) [PMID 29845934]; PRKN (BioGRID) [PMID 24244333].